Phenotype: neural crest hindbrain
Species: Danio rerio
Database: ZFIN single-gene phenotypes, by affected structure or process
Description: Cranial neural crest that is part of the hindbrain.
Identifier: ZFA:0007063
Synonyms: rhombencephalic neural crest
Parent terms: is a cranial neural crest
Child terms with annotated genes: mandibular neural crest (1)
Aspect: zebrafish anatomy

Genes whose perturbation gives this phenotype (1):
- mafba (MAF bZIP transcription factor Ba): (neural crest cell migration process quality) mafba<b337/b337> (AB) ZDB-PUB-980120-3

Further genes annotated to more specific terms (1):
tdgf1
